# 15273739-SuppTable1

Organism: Homo sapiens
Source: Harmonizome dataset GeneSigDB Published Gene Signatures
Set type: PubMedID
Association: gene-PubMedID associations by PubMedID of publication reporting gene signature
Measurement: association by data aggregation

Genes (129):
- ISLR (immunoglobulin superfamily containing leucine rich repeat)
- NAT10 (N-acetyltransferase 10)
- PRMT1 (protein arginine methyltransferase 1)
- OLFM4 (olfactomedin 4)
- NNMT (nicotinamide N-methyltransferase)
- CCT5 (chaperonin containing TCP1 subunit 5)
- SERPING1 (serpin family G member 1)
- NOL8 (nucleolar protein 8)
- ITGB1 (integrin subunit beta 1)
- AHCY (adenosylhomocysteinase)
- PRDX4 (peroxiredoxin 4)
- IFITM1 (interferon induced transmembrane protein 1)
- PPT1 (palmitoyl-protein thioesterase 1)
- LAPTM4B (lysosomal protein transmembrane 4 beta)
- GDF15 (growth differentiation factor 15)
- COL4A2 (collagen type IV alpha 2 chain)
- ISG15 (ISG15 ubiquitin like modifier)
- ATP1B3 (ATPase Na+/K+ transporting subunit beta 3)
- PON2 (paraoxonase 2)
- RPL18 (ribosomal protein L18)
- C1orf198 (chromosome 1 open reading frame 198)
- SPARC (secreted protein acidic and cysteine rich)
- HSPB1 (heat shock protein family B (small) member 1)
- GNPDA1 (glucosamine-6-phosphate deaminase 1)
- TRMT1 (tRNA methyltransferase 1)
- ETV4 (ETS variant transcription factor 4)
- NAA20 (N-alpha-acetyltransferase 20, NatB catalytic subunit)
- EIF4A3 (eukaryotic translation initiation factor 4A3)
- ANKRD52 (ankyrin repeat domain 52)
- STMN1 (stathmin 1)
- IMPDH2 (inosine monophosphate dehydrogenase 2)
- HSPD1 (heat shock protein family D (Hsp60) member 1)
- ARHGAP23 (Rho GTPase activating protein 23)
- RPL28 (ribosomal protein L28)
- MMP7 (matrix metallopeptidase 7)
- GPX4 (glutathione peroxidase 4)
- HMGA1 (high mobility group AT-hook 1)
- USP11 (ubiquitin specific peptidase 11)
- LMNA (lamin A/C)
- CDC20 (cell division cycle 20)
- MIF (macrophage migration inhibitory factor)
- SHMT2 (serine hydroxymethyltransferase 2)
- GPRC5A (G protein-coupled receptor class C group 5 member A)
- CLNS1A (chloride nucleotide-sensitive channel 1A)
- COL1A1 (collagen type I alpha 1 chain)
- ITGA2 (integrin subunit alpha 2)
- LY6E (lymphocyte antigen 6 family member E)
- NRARP (NOTCH regulated ankyrin repeat protein)
- PMEPA1 (prostate transmembrane protein, androgen induced 1)
- LCP1 (lymphocyte cytosolic protein 1)
- ANXA1 (annexin A1)
- HMGB2 (high mobility group box 2)
- CD74 (CD74 molecule)
- MLEC (malectin)
- YDJC (YdjC chitooligosaccharide deacetylase homolog)
- PARP1 (poly(ADP-ribose) polymerase 1)
- FBL (fibrillarin rRNA 2'-O-methyltransferase)
- ALG3 (ALG3 alpha-1,3- mannosyltransferase)
- CCT6A (chaperonin containing TCP1 subunit 6A)
- TFF3 (trefoil factor 3)
- TMEM176A (transmembrane protein 176A)
- COL4A1 (collagen type IV alpha 1 chain)
- TPSB2 (tryptase beta 2)
- KCNA3 (potassium voltage-gated channel subfamily A member 3)
- NPNT (nephronectin)
- PHB1 (prohibitin 1)
- SLC20A1 (solute carrier family 20 member 1)
- TPD52L2 (TPD52 like 2)
- IRAG1 (inositol 1,4,5-triphosphate receptor associated 1)
- PRC1 (protein regulator of cytokinesis 1)
- CLDN7 (claudin 7)
- CBX3 (chromobox 3)
- FARSA (phenylalanyl-tRNA synthetase subunit alpha)
- TIMP1 (TIMP metallopeptidase inhibitor 1)
- GTF2B (general transcription factor IIB)
- STOM (stomatin)
- RPS15 (ribosomal protein S15)
- IFITM2 (interferon induced transmembrane protein 2)
- RCN1 (reticulocalbin 1)
- UBE2I (ubiquitin conjugating enzyme E2 I)
- MUM1
- KRT7 (keratin 7)
- RPL22L1 (ribosomal protein L22 like 1)
- ZYX (zyxin)
- PRKDC (protein kinase, DNA-activated, catalytic subunit)
- TGFBI (transforming growth factor beta induced)
- CDC25B (cell division cycle 25B)
- C19orf53 (chromosome 19 open reading frame 53)
- MTX1 (metaxin 1)
- FERMT1 (FERM domain containing kindlin 1)
- DDX47 (DEAD-box helicase 47)
- ENC1 (ectodermal-neural cortex 1)
- BIRC5 (baculoviral IAP repeat containing 5)
- S100A10 (S100 calcium binding protein A10)
- GAPDH (glyceraldehyde-3-phosphate dehydrogenase)
- KIF15 (kinesin family member 15)
- RBM42 (RNA binding motif protein 42)
- GTF2A2 (general transcription factor IIA subunit 2)
- MSH6 (mutS homolog 6)
- ANXA5 (annexin A5)
- ARHGDIB (Rho GDP dissociation inhibitor beta)
- AGT (angiotensinogen)
- COL1A2 (collagen type I alpha 2 chain)
- NOD1 (nucleotide binding oligomerization domain containing 1)
- SDCCAG8 (SHH signaling and ciliogenesis regulator SDCCAG8)
- GPX1 (glutathione peroxidase 1)
- DPYSL2 (dihydropyrimidinase like 2)
- NAMPT (nicotinamide phosphoribosyltransferase)
- PDLIM1 (PDZ and LIM domain 1)
- NME1 (NME/NM23 nucleoside diphosphate kinase 1)
- ANXA2 (annexin A2)
- TYW3 (tRNA-yW synthesizing protein 3 homolog)
- PARP14 (poly(ADP-ribose) polymerase family member 14)
- CCT2 (chaperonin containing TCP1 subunit 2)
- RPL30 (ribosomal protein L30)
- MYO5B (myosin VB)
- FN1 (fibronectin 1)
- IGHG3 (immunoglobulin heavy constant gamma 3 (G3m marker))
- GNAI2 (G protein subunit alpha i2)
- PPM1G (protein phosphatase, Mg2+/Mn2+ dependent 1G)
- MSLN (mesothelin)
- CD81 (CD81 molecule)
- COL3A1 (collagen type III alpha 1 chain)
- ACOT7 (acyl-CoA thioesterase 7)
- SEM1 (SEM1 26S proteasome subunit)
- TGIF2 (TGFB induced factor homeobox 2)
- CTSB (cathepsin B)
- ENO1 (enolase 1)
- DCAF13 (DDB1 and CUL4 associated factor 13)

Study: PMID:15273739
Link: http://genesigdb.org/genesigdb/signaturedetail.jsp?signatureId=15273739-SuppTable1
